# positive regulation of bone mineralization

Organism: Xenopus tropicalis
Source: Gene Ontology annotations
Aspect: biological process
Evidence codes: IBA biological aspect of ancestor

Any process that activates or increases the frequency, rate or extent of bone mineralization.

Genes annotated directly (1):
- tmem119 (transmembrane protein 119): involved in, IBA

Identifier: GO:0030501
Synonyms: up regulation of bone mineralization; up-regulation of bone mineralization; upregulation of bone mineralization
Parent terms: is a regulation of bone mineralization; is a positive regulation of ossification; is a positive regulation of biomineral tissue development
Regulates: positively regulates bone mineralization
